Organism: Homo sapiens
Source: Harmonizome dataset Pathway Commons Protein-Protein Interactions
Set type: interacting protein
Association: protein-protein associations from low-throughput or high-throughput protein-protein interaction data
Measurement: association by data aggregation

Genes (301):
PLEKHA7 KLC4 APC RASSF10 PTK2 PCBP1 LIMA1 PPFIA1 VANGL1 LZTS2 DMTN GARRE1 CPVL FGR BRD7 PKP4 SQSTM1 YWHAZ CSTA CDC42EP1 SORBS2 HGS MAGI1 RADIL PPFIBP1
MTMR12 SAMD4A ANXA1 EPHB1 EIF4ENIF1 CUL7 STXBP4 UBC YWHAG BAD PPP2CB SMR3B EDC3 IRS4 PRICKLE3 GAPVD1 TJP1 UTRN WNK1 CYLD JCAD MOB1A AFDN DENND4A OFD1
VPS33B CGN YWHAE FAS CRIP2 DVL3 TCHP SIPA1L3 VIPAS39 SKP2 GHR PLEKHG1 CSPP1 MAP3K2 DENND4C HDAC7 CAMKK1 ECPAS NCK1 DOCK7 CYFIP2 TBC1D22A STK3 NF1 AMPD2
R3HDM2 CCDC85C KIF1B CDC25C SEC16A PUM1 CSNK2B AZGP1 MTREX CNTROB USP9X NCKIPSD LNX2 NAV1 RASSF7 GGCT SERPINB3 TPD52L1 MIPOL1 TRIM32 MAP2K1 KIAA1671 GOPC EXO1 EPHB2
NCKAP1 LUZP1 PPP2R2A CTNNB1 PTPN14 SAMD4B SNX27 TANC2 DCAF7 MCM7 STK25 CTSD RALGPS2 KLC2 RAPGEF6 NOTCH2 ABLIM1 PLEKHA2 PDZD11 EPB41L3 PNMA2 LCK CPAP PPP2CA KIAA0930
SH3PXD2A CEP170 CDK17 DDB1 KIAA1549 SPICE1 HCK NELFB GRIP1 EIF4E2 NELFA HDAC4 FADD LETM1 PPP2R5D RAF1 FBXL16 RAB11FIP2 SHKBP1 CLASP2 GIGYF1 LYN PLEKHA5 PRICKLE1 PRKACA
MAP2K2 CCDC6 PI4KB NINL TSC2 CBL R3HDM1 LRCH2 SACK1B DOCK11 C1orf35 IRS2 SH3RF3 NCK2 PDLIM4 HDAC5 RBM15 LIMD1 G3BP1 CEP85 PDCD10 BEX3 MPHOSPH9 CTNNAL1 PLEKHA1
SRC DENND1A LRFN4 USP8 PPP1R13B YWHAQ TBKBP1 PRMT1 CCP110 TBC1D22B NOTCH1 STAM ZFP36L2 AGAP3 HNF4A NCKAP5L ALDH18A1 MARK1 PFKFB2 TBC1D1 SORBS1 KCMF1 KSR1 FASLG SPRR2E
BLTP3B LATS2 RBBP4 KIF1C FOXO3 CAD NADK CLASP1 PPP1CA FBXL2 ENTR1 SIPA1L2 YWHAB PPP2R1A TTC28 EFNB2 ANAPC1 HSPA9 ARHGAP29 RCN2 KIRREL1 PHLDB2 SRRM2 TRIP6 CSNK2A1
RAB11FIP1 YWHAH S100A14 TBC1D4 TNRC6B LMO7 SIPA1L1 PPM1H REEP4 CRTC3 SSX2IP CEP72 DDX1 SHROOM3 DDX6 BAIAP2 NIN SKP1 MARK2 EFNB1 PALS1 FYN ANAPC5 GIGYF2 PIK3C2A
PATJ BLK CDK18 PARD3 ARAF FASN PKP2 TJP2 ARHGEF2 TBC1D5 LONP1 PLOD1 CEP152 AMOT TP53BP2 DVL2 S100A7 NME7 NGFR PKN2 TUBB2A YES1 NFKBIA RTKN LIN7C
HSPA8 RICTOR MPDZ PARP8 LATS1 BRAF CEP170B CRTC2 RASAL2 PAK4 USP54 DVL1 MARK3 HSPA1B LARP1 FUBP3 ZCCHC8 CEP192 CDK16 TBK1 SH3RF1 GDI2 TUBB6 MAST2 AMOTL1
SRGAP2

Gene set: PTPN13
protein tyrosine phosphatase, non-receptor type 13 (APO-1/CD95 (Fas)-associated phosphatase). The protein encoded by this gene is a member of the protein tyrosine phosphatase (PTP) family. PTPs are signaling molecules that regulate a variety of cellular processes including cell growth, differentiation, mitotic cycle, and oncogenic transformation. This PTP is a large intracellular protein. It has a catalytic PTP domain at its C-terminus and two major structural domains: a region with five PDZ domains and a FERM domain that binds to plasma membrane and cytoskeletal elements. This PTP was found to interact with, and dephosphorylate, Fas receptor and IkappaBalpha through the PDZ domains. This suggests it has a role in Fas mediated programmed cell death. This PTP was also shown to interact with GTPase-activating protein, and thus may function as a regulator of Rho signaling pathways. Four alternatively spliced transcript variants, which encode distinct proteins, have been reported. [provided by RefSeq, Oct 2008] (NCBI Entrez Gene Database, 5783)
Link: http://www.ncbi.nlm.nih.gov/gene/5783
